Organism: Homo sapiens
Source: Gene Ontology annotations
Aspect: molecular function
Evidence codes: IDA direct assay; IEA electronic annotation; ISS sequence or structural similarity

Genes annotated directly (3):
- ATP2A1: enables, ISS
- ATP2A3: enables, IDA PMID:9843705
- ATP2B2: enables, IEA

GO term: calcium-dependent ATPase activity
Catalysis of the reaction: ATP + H2O = ADP + phosphate. This reaction requires the presence of calcium ion (Ca2+).
Identifier: GO:0030899
Parent terms: is a ATP-dependent activity
